Organism: Drosophila melanogaster
Source: Gene Ontology annotations
Aspect: molecular function
Evidence codes: IBA biological aspect of ancestor; IEA electronic annotation; ISS sequence or structural similarity

Genes annotated directly (3):
- CG3434 (uncharacterized protein): enables, IEA
- CG9752 (uncharacterized protein): enables, IEA
- Tgt (tRNA-guanine transglycosylase): enables, IEA; ISS; IBA

GO term: tRNA-guanosine(34) queuine transglycosylase activity
Catalysis of the reaction: guanosine34 in tRNA + queuine = guanine + queuosine34 in tRNA.
Identifier: GO:0008479
Synonyms: eTGT; queuine tRNA-ribosyltransferase; queuine(34) transfer ribonucleate ribosyltransferase; tRNA-guanosine(34) queuine transglycosylase
Parent terms: is a pentosyltransferase activity; is a catalytic activity, acting on a tRNA
